# PMC9619222-CTM2-12-e1006-s006.xlsx-supplemental Table5-173 Common Elements In DEG UP And DMR Hypo

Organism: Homo sapiens
Source: Enrichr library Rummagene signatures
Set type: gene sets mined from supplementary tables of open-access papers
Resource: https://rummagene.com/

Labelled up (169):
NAP1L4, DMTN, FBLN7, OSGIN1, PHLPP1, B3GALT4, TEKT2, FBRSL1, CBFA2T3, PGA5, ITGAL, PGA4, JUN, ARB2A, PDE6B, CDC42EP4, PLCH2, NUCB1, NUDT16L1, MYOM2, CKB, IQCN, LYZ, PLIN5, PCDHA7,
PBXIP1, GAA, PALM, DNAJB1, TRPM5, LRG1, DHCR7, FKBP8, FOS, HSD17B1, ATF4, HBD, ST3GAL4, ZFP36, ABTB1, KLF6, CORO7, ZFP36L1, FGD4, ZNF385B, C1QA, ANO8, TRIM9, CEBPD, FOXJ1,
KLF4, RERE, MXD4, SH2B1, SIGLEC16, HBA2, DNAH2, PELI2, CD74, JUNB, OTOF, STAB1, CD24, DLGAP1, CCDC88C, UBXN11, CSF3R, MPO, S1PR4, HBA1, NDRG1, MYADM, CAPN12, BCAS3, PGA3,
TAGAP, RNF157, IER2, RHOB, RNASE1, LRP3, ATF3, ARHGAP6, SLC18A1, ITGA6, FLOT1, PLA2G4A, JUND, SRSF5, ARHGDIB, C5AR2, SLC44A2, SIGLEC10, TBC1D10C, LAG3, HBB, ABCA2, AIF1, TRAPPC6A, MIMS2,
CHADL, ZNHIT2, AQP6, DEF6, ITGB2, CASP6, DUSP1, SERPINB6, AZIN2, OSBP2, CNKSR3, FAM53A, GPX1, PCDHA13, MERTK, SDK2, HPS1, NFATC4, CACNA1B, RHBDD2, CCS, UBALD2, RNF212, HLA-DRA, CCNL1,
CYB5R3, SLC67A1, C2CD2, GSTT2B, CELF2, THOC6, PTTG1IP, HOGA1, NPR2, WWOX, MTCP1, REPS2, PYGB, FAM131A, CBY1, RGMA, ABCC6, FAM53B, ARHGAP4, SH3TC1, CALM1, CLSTN1, SCRIB, PCDHA9, HSPB1,
ADGRG5, TLE3, CDK2AP2, EGR1, MRPL23, GSTT2, ANKRD24, CDH23, IL2RB, ARGLU1, PGAP6, CD7, SIGLEC11, BNIP3L, SLC35E4, NR4A1, UBXN6, GLUL, CD81

Study: PMC9619222
